Organism: Homo sapiens
Source: Enrichr library Rummagene signatures
Set type: gene sets mined from supplementary tables of open-access papers
Resource: https://rummagene.com/

Labelled down (998):
CACNA1H, VAMP2, STK11IP, TM7SF3, NXPH2, HSP90AB1, DNAH10, BRAF, CEBPZ, GNB5, RIMS3, RASGEF1A, YPEL5, TCAP, PLSCR5, HDAC9, STAT4, ACACB, MPRIP, CRCP, OSCP1, NFKB2, OBSCN, CCL4L1, GPR17,
NR4A2, RAB44, UMODL1, CCN1, MFNG, EFCAB5, PHACTR3, ATAD2B, NFKBIA, ALG9, CACNA1C, CSNK1G1, HSP90AB3P, AMN, FETUB, HTR2C, PLEKHF1, TSC22D1, ACCSL, SH3GLB2, SLC60A1, SNX19, FMR1, TRANK1, FRMD4B,
CHD7, ZBTB40, GUCA1ANB-GUCA1A, MASP2, SAMSN1, TRAFD1, TOMT, GPR55, RIMBP2, MATK, SERINC4, NEK10, PER2, LVRN, SYN2, TRPV3, ACOD1, ELAPOR1, KIF18A, RABGGTB, IGDCC4, LAT2, RAD51B, TRAF3, UBE3C,
CYP2D6, APBB1, GLYCTK, FAM193A, UBE2O, FBXW5, ARFGEF2, PTCHD3, ZNF804B, DNAAF11, MACF1, CYP4F2, CELF3, OGDHL, PAN2, CNN1, UROC1, ARL3, CTBP2, HRG, ARHGAP11A, ZFYVE21, MARK1, CLCF1, IRF8,
GOLPH3L, MYO16, SSR1, TTC39A, CMTR1, ALB, IFITM3, ST3GAL6, ALPK3, MYH7, SIK1, AP5Z1, MX1, S100A11, COL27A1, SDK1, F13B, EXOC3L1, CFAP263, SFI1, STOX1, MEIKIN, PTS, SMNDC1, SH3PXD2B,
KBTBD12, MX2, GLI2, DDR2, MANBA, OSER1, CLIP2, SACS, DUSP16, SOCS3, CDH17, SGPL1, MYH11, ADAMTS1, PRPF39, ARMC9, SH2B3, CAB39, PRR7, CSF3, JUN, SERPINF2, DTHD1, SMIM9, H3C14,
PGAP3, SLC3A1, BCAR1, GATA2, MTCL2, RADIL, RFC5, SLC22A2, DLL4, KDM7A, KCNJ4, UBE2L6, FOXM1, RHOJ, CCDC186, BMAL1, TRIM50, TOGARAM1, COL4A5, AGPS, PARD6A, SCNN1A, ARHGEF33, RNF103, ATXN7L1,
IFI27, KDM4C, RTTN, SIRAL1, POMC, DNAJA3, CROCC, SLC39A8, STAM2, SPRY1, DGKZ, SYT4, MAFF, N4BP2L2, CMBL, CFAP92, KLHL24, EVI2A, RETREG1, PML, SLC43A3, SH3BP5, IL12B, RNF223, SMIM10L1,
ID4, USH1C, PHACTR1, SMAP2, MAPK6, CEP170B, PAFAH2, ARID5A, MARCHF4, PRPSAP1, ADH1B, TBK1, HCN1, ZFYVE9, GCK, CCDC183, TNN, KIAA1217, MYOZ3, EIF2B5, PCDH8, PLSCR1, PGPEP1, OSBPL2, LSM10,
PLA2G2E, PDZD2, ABTB2, APOA4, IGSF3, PYCR1, PWWP2B, CAP2, LACC1, PCF11, COLEC11, LARP4B, EEF1A2, DIS3L, DSP, HCFC2, DEAF1, HECTD2, RNF122, CDH23, ATF3, TRPM2, MAP10, CCDC73, TNIP3,
ARRDC4, SNX10, CD247, ITGB6, CPEB2, CNGA1, SLC38A7, ORAI2, DHRS11, KCNJ15, LRIG1, SMOX, EFCC1, SRC, AWAT1, SAMD7, FERMT2, CSF1, ZFAND5, ARID4B, ASAH2, FREM1, RSPH9, IFIH1, DNAH11,
CCNL1, NR4A3, MEPE, SLC25A25, BMP2, TEX10, HECTD1, CELF4, SH2D3C, CEP85L, ABCC8, LARP4, CEP95, TUBG1, CELA2B, ARL11, MXI1, CELF1, FAM78B, MAP3K4, TNFRSF10A, EIF5, NGF, RNF213, SLC12A4,
LIMS2, KCNMA1, RANGAP1, PRKG2, CDKN1C, RASL11B, BIK, DUSP18, NFAM1, CSPP1, SENP1, MAP2K3, FOXJ1, PLK2, DDX60, MAP3K8, PI4K2A, NECAB2, R3HDM4, CAPN3, FGF14, GPR153, CELF5, ADAMTS4, ABCC2,
HBEGF, GIPC2, SH2B2, TNFRSF10B, MAP3K5, UNC93B1, ARHGAP12, WWP2, IL1B, RBM19, CDKN1A, AGBL1, TERT, PARK7, SPIRE1, SLC4A7, TUB, RHOBTB2, KDF1, PDE4B, TIFA, PARP12, EPN2, MCL1, SCG5,
AKAP14, PPM1K, DHX58, PKD2, TRIM7, FOXK2, GPAT2, GJC2, TNNC1, MYOT, AGRN, WDR43, DAPK2, SYNE3, CNOT10, TMEM218, PTH1R, NFKBIE, LIPI, ZNF831, ECT2, FGGY, CPA6, MRAP2, ADH1A,
VKORC1L1, IFITM2, KLF6, LRRC15, SHTN1, NOCT, ATOSA, CNTN4, TRIM42, ZNFX1, XPA, KCNG1, NIN, GUCA1A, CYP4F12, RAB25, KLHL42, UCK1, TNFRSF8, FILIP1, ARAP2, RHOU, HIC1, SLC15A1, ENTPD7,
SAMD9L, AMD1, GEM, OGA, CCDC93, KCNJ11, AMZ1, ADRA1A, IL2RA, FNBP4, CMPK2, SLC17A6, ARFIP2, ERC2, SSH2, CA9, IFI27L1, TGM2, BTNL2, SLC25A47, ITIH6, RELT, C1QTNF6, IFITM10, ADORA3,
GPR119, PDE4C, CYP19A1, MYLK3, NOL8, SAXO1, NEFL, ARHGEF9, ZNF541, DNM3, PLCH2, AKAP10, HENMT1, CHADL, ENSA, OTULIN, PI16, RSRC2, PRKAG2, ADCY3, MARVELD2, OASL, KIAA1614, PCGF5, RASD1,
CABP1, FZD5, NEUROD2, INO80, COL7A1, SRP72, GNAT1, CP, SLC24A1, CYSLTR1, EEIG2, KNG1, CEP20, KLF5, IL20, H3C13, NFKBIZ, PRRT1B, MYH10, BRD8, CYTH1, FIGLA, KMT2E, LRR1, ZXDC,
KLF11, NFKB1, TRIOBP, DST, STEAP4, MPND, KCNJ5, WSB1, TADA1, LONRF1, GABRD, MGAT4D, ARPP21, SLC19A3, MESP1, TNXA, SIK3, GCGR, RPS29, PCDH15, EGR4, ADRA1D, PITPNM2, CASP8, SLC25A51,
SLC13A1, CAMKV, FRMPD3, PARP6, MSMP, TMEM278, RASGRP1, APRT, ARID4A, RIPK2, GPATCH2L, UNC13D, VDR, FAM124B, TWF2, TRIM63, P2RX3, KAZN, IL10RA, NDRG4, ABCB5, F8, TJP2, FAM110A, CCN4,
RBM17, WDFY3, CRABP2, GAB4, SRPK2, RAB9A, HTRA1, AFP, DIXDC1, CAMKK2, DYRK2, PAQR7, JPH2, FAM117A, RUNX2, AGBL5, ANKS1B, ACSBG1, PFN2, PHETA1, ST14, BORCS5, ST6GALNAC2, TMOD2, SLC26A9,
SULF1, BTC, TMEM42, LOXHD1, FBXL20, TEKTIP1, ZNF638, PUSL1, DUSP1, TUT4, RP1L1, COL13A1, SNTB2, CACFD1, BCAN, NAA60, RAB30, EPC1, CNKSR1, QRICH2, CHRDL2, EDF1, CELA2A, CXCR5, PLD4,
KLHL15, DDIT3, DRC10, AOC3, LSM7, CILP, SUN2, ZNF598, SLC38A8, TMEM240, CEP68, NACAD, DRC2, KLF4, SEMA5B, CCR10, MED12L, RNF130, AFG3L2, OC90, USP19, POF1B, SH3BP2, TPM4, CREM,
CUBN, LRRC7, MTA1, ABI3BP, RGSL1, CD83, KATNAL2, EIF4A2, GLIS1, DUSP8, PRKAR2B, CREB3L3, STARD3NL, GPR39, CALHM3, VEPH1, TNXB, STRBP, PLK3, ATP2C1, PPM1B, SLC5A7, CCNT1, ARHGEF28, TRIO,
ARHGAP24, DUSP5, TRH, AMPD3, CFAP36, RASA2, MYH13, TRIB1, PRR15, CLCN6, CDKL2, WDR6, PTGER4, NRTN, MAP7, STX3, MBOAT2, CPNE8, SLC9B2, HK2, DHRS7, LZTS3, SLC4A8, HSPA2, JMJD1C,
SLC4A2, BUD13, DENND4A, FAXDC2, CABP2, TSHZ2, SGK1, XBP1, PIM3, SPTY2D1, IPO13, FSD2, VGLL2, EIF2AK2, NOM1, LRRC38, MYO5C, DMTF1, SLC6A17, RNF24, TNFAIP2, BAZ2B, WIPI1, HSPB2, TRPM5,
IQCB1, PELI1, RASSF3, RHOB, AVPR1B, CCK, VDAC3, MTMR4, BRD2, SPRED2, LUC7L2, MOB3C, GPATCH3, MPZL1, STYXL1, DGKH, NABP1, CASR, MYO9A, SLC12A5, MAD2L2, TM9SF2, ABCA7, CALB2, ABHD17C,
SYDE2, IL12RB2, TMEM52, VWA5A, EPSTI1, B3GNT7, CYP27A1, VAMP1, PMAIP1, CFAP251, SPIC, RAB38, PKD1, HNRNPA0, TACC2, ANKRD2, ZNF532, XRRA1, PKIG, RAI14, PRUNE1, NFASC, SOX5, BIRC2, TCF15,
ATG13, MAP1A, INSC, FBXO15, MAPK10, TNFSF4, FNIP2, SLC7A3, EPHA2, PFKFB3, INHBA, CCDC88A, UGT1A1, SETDB2, TFEC, CASZ1, PKD2L2, INHBB, CUX2, CACNA1S, HBP1, TNIP1, NEUROG2, CCNJL, CLK4,
ARL4A, ETS2, IER5, CFAP74, GJD4, SLC35E4, STOX2, AHSG, GABRR2, SLC13A3, TDRD9, KIAA2013, HYAL3, RASSF6, CCL4L2, SLC22A13, TCF12, OBSL1, UNC119, RASA1, PANX1, TENM3, SCG2, HAS2, FYN,
THSD7A, EPHA5, CHST3, CDC42EP4, DRAXIN, TRAK1, NR1D1, PFKFB4, HSPA5, MMP23B, BEND6, EVA1B, MLLT10, ICAM5, SUMO2, CLASP2, SLC25A52, TACC1, TRAF2, CLIP1, SLC9A5, SYNPO, DALRD3, LRIT3, LIF,
LAPTM4B, PDE8A, KEL, MCMDC2, NME8, IFI35, ELN, GRTP1, SLC4A10, POLR3E, ST6GALNAC1, KALRN, C3, GPX3, MPEG1, NDOR1, NEUROD1, RNF6, CELSR1, VAV3, VEZF1, SPNS3, TJAP1, SLC29A4, ITGB3,
CCDC28B, TRIM25, TPM1, DNAH17, ADH1C, H3C2, RBM41, PPP1R42, PPP1R13B, PCSK1, KANSL3, TNIP2, BZW2, SLC22A3, SLA, SRCIN1, GREM1, TRIM13, ALDOC, RBM26, GAB2, CLK1, MIS18BP1, RHOBTB3, PLEKHH2,
MRTO4, TRAF1, SLC27A2, IL17C, NYX, FHOD1, LRTOMT, GPR137C, IFI27L2, TNFRSF1B, P4HTM, TNFAIP3, POU2F1, SLC6A2, PPP1R12A, ADA, MYO1G, ADAMTS8, CD38, NR4A1, IRF1, ZSWIM1, FBXL7, SERTAD2, CYLD,
GOLGA4, EMILIN2, PALLD, TNFRSF10D, SEPTIN5, RLF, MTRF1L, TMOD4, CCL4, RBM5, TEX14, CCNL2, LEKR1, RASGEF1B, VWA1, RLBP1, TMPRSS13, ALPK1, EGR1, PLEKHH3, TSPAN13, COL17A1, MARCHF8, CSMD2, F2,
AMIGO3, RUBCNL, ROBO3, DRC5, REV3L, XKR6, ELL, N4BP2, MCOLN3, AADAC, STAR, USP18, LY6E, SLC26A11, NRF1, ZBTB2, ADAMTSL2, DIO2, TET2, PIK3R3, CITED4, MINAR1, RGS1, PAX7, PIBF1,
CYP4F11, PDK4, MAPKAPK2, ATP10B, ZBTB21, PRR29, MRPS18A, PAX1, CCDC57, ZNF451, VWDE, TMEM151B, AMER2, ALDH1L2, FER1L5, NDST3, MEF2D, MYO7B, GSDME, MICAL1, RUNDC1, IRF2, PPFIBP2, POU1F1, FAAP24,
RGS2, CHRM5, TMEM39B, PARP14, PLEKHG1, HSPB1, STK40, CHKA, BST1, TNFRSF13C, ADAMTS2, RXFP2, SLC4A5, TXNIP, CAPSL, ZNF800, DOCK3, H3C15, FOS, YPEL4, CREB5, ADAMTS15, PASD1, PLEKHM3, CYP2D7,
MAST3, AGR3, RGS9, TBC1D8, IL10, USP41P, AGR2, CSRNP1, TNFRSF10C, PDE1A, AFAP1L1, DESI2, DIP2A, EME2, SACK1D, APOA5, LRRC73, PHF20L1, GRHL3, DOT1L, LIMK1, GHRH, CPT1A

Gene set: PMC10194374-mmc2.xlsx-down NA Vs Control-Unnamed 7
Study: PMC10194374
